molybdenum cofactor deficiency
Mus musculus, Alliance of Genome Resources disease annotations

A metal metabolism disease characterized by encephalopathy that worsens over time resulting from the absence of molybdenum cofactor which leads to accumulation of toxic levels of sulphite and neurological damage.

Identifier: DOID:0111165
Synonyms: combined deficiency of sulfite oxidase, xanthine dehydrogenase and aldehyde oxidase; COMBINED MOLYBDOFLAVOPROTEIN ENZYME DEFICIENCY; MOCOD
Parent terms: is a metal metabolism disorder
Child terms with annotated genes: molybdenum cofactor deficiency type B (1); molybdenum cofactor deficiency type A (1); molybdenum cofactor deficiency type C (1)
Evidence codes: IEA electronic annotation

Associated genes (1):
- Mocs3 (molybdenum cofactor synthesis 3): implicated via orthology, IEA based on MOCS3 (Hsa)

Further genes annotated to more specific terms (3):
- Mocs2 (molybdenum cofactor synthesis 2)
- Mocs1 (molybdenum cofactor synthesis 1)
- Gphn (gephyrin)
